Organism: Candida parapsilosis CDC317
Source: Gene Ontology annotations
Aspect: biological process
Evidence codes: IEA electronic annotation

Genes annotated directly (1):
- PFK2 (6-phosphofructokinase subunit beta): acts upstream of or within, IEA

GO term: fructose 1,6-bisphosphate metabolic process
The chemical reactions and pathways involving fructose 1,6-bisphosphate, also known as FBP. The D enantiomer is a metabolic intermediate in glycolysis and gluconeogenesis.
Identifier: GO:0030388
Synonyms: fructose 1,6-bisphosphate metabolism
Parent terms: is a organophosphate metabolic process; is a carbohydrate derivative metabolic process
